Lewy body dementia
Rattus norvegicus, Rat Genome Database disease ontology annotations

A dementia that is characterized by the development of abnormal proteinaceous (alpha-synuclein) cytoplasmic inclusions, called Lewy bodies, throughout the brain that results in progressive decline in mental abilities that has material basis in accumulation of alpha-synuclein, SCNA, (protein). The causal mutation might be in SCNA or SCNB or some other gene(s) but the end result is always accumulation of SCNA in Lewy bodies.

Identifier: DOID:12217
Synonyms: cortical Lewy body disease; dementia with Lewy bodies; diffuse Lewy body disease; DLB; Lewy body disease; Lewy body type senile dementia
Parent terms: is a Parkinsonism; is a dementia
Child terms with annotated genes: Parkinson's disease 4 (1)
Evidence codes: ISO sequence orthology

Genes annotated directly (39):
- Ager (advanced glycosylation end product-specific receptor): ISO from CTD PMID:16141792
- Aif1 (allograft inflammatory factor 1): ISO from CTD PMID:19276553
- Anxa5 (annexin A5): ISO PMID:23576984
- Apoe (apolipoprotein E): ISO PMID:21907175
- Becn1 (beclin 1): ISO from CTD PMID:19628769
- Ccr1 (C-C motif chemokine receptor 1): ISO PMID:14595653
- Chrna4 (cholinergic receptor nicotinic alpha 4 subunit): ISO PMID:15465084
- Chrna7 (cholinergic receptor nicotinic alpha 7 subunit): ISO PMID:15465084
- Edn1 (endothelin 1): ISO from CTD PMID:19276553
- Elk1 (ETS transcription factor ELK1): ISO PMID:20126313
- Eno2 (enolase 2): ISO from CTD PMID:30236862
- Gba1 (glucosylceramidase beta 1): ISO from ClinVar PMID:10079102; ISO PMID:20971030; ISO from CTD PMID:22803570; 1 more | susceptibility, ISO from OMIM
- Gfap (glial fibrillary acidic protein): ISO from CTD PMID:19276553
- Gpr37 (G protein-coupled receptor 37): ISO PMID:14991825
- Igf1r (insulin-like growth factor 1 receptor): ISO from CTD PMID:19276553; ISO PMID:19276553
- Igf2 (insulin-like growth factor 2): ISO from CTD PMID:19276553; ISO PMID:19276553
- Igf2r (insulin-like growth factor 2 receptor): ISO from CTD PMID:19276553
- Ins2 (insulin 2): ISO from CTD PMID:19276553
- Insr (insulin receptor): ISO from CTD PMID:19276553
- Klk6 (kallikrein related-peptidase 6): ISO PMID:12928483
- Mag (myelin-associated glycoprotein): ISO from CTD PMID:19276553
- Map2 (microtubule-associated protein 2): ISO PMID:20024519; ISO from CTD PMID:30236862
- Nefl (neurofilament light chain): ISO PMID:29368621; ISO PMID:29391125
- Ngf (nerve growth factor): ISO from CTD PMID:19276553
- Ngfr (nerve growth factor receptor): ISO PMID:8347330
- Nos2 (nitric oxide synthase 2): ISO PMID:10674474
- Ntrk1 (neurotrophic receptor tyrosine kinase 1): ISO from CTD PMID:19276553
- Ntrk2 (neurotrophic receptor tyrosine kinase 2): ISO from CTD PMID:19276553
- Pcna (proliferating cell nuclear antigen): ISO PMID:20665591
- Ppargc1a (PPARG coactivator 1 alpha): ISO from CTD PMID:30236862
- Prkn (parkin RBR E3 ubiquitin protein ligase): ISO PMID:17467279
- Septin4 (septin 4): ISO PMID:12695511
- Snca (synuclein alpha): ISO from OMIM; ISO PMID:10557341; ISO PMID:11733371; 5 more
- Sncb (synuclein, beta): ISO from CTD; ISO from OMIM; ISO PMID:10557341; 3 more
- Sncg (synuclein, gamma): ISO PMID:10557341; ISO PMID:18577885; ISO PMID:20697047
- Sod2 (superoxide dismutase 2): ISO from CTD PMID:16141792
- Tardbp (TAR DNA binding protein): ISO PMID:20669025
- Th (tyrosine hydroxylase): ISO from CTD PMID:30236862
- Vcp (valosin-containing protein): ISO from ClinVar PMID:28492532
